Hyperphosphatemia (disorder)
Homo sapiens, DisGeNET, curated associations

UMLS: C0085681
Class: Disease or Syndrome

Associated genes (4):
- PTH (parathyroid hormone): score 0.70; CTD; 1 papers
- GALNT3 (polypeptide N-acetylgalactosaminyltransferase 3): score 0.48; CTD; 1 papers
- FGF23 (fibroblast growth factor 23): score 0.40; CTD; 1 papers
- KL (klotho): score 0.40; CTD; 1 papers
